ETV3 (ETS variant transcription factor 3)
Homo sapiens, TransmiR v3, ChIP-seq

Level 1: binding at a predicted promoter (10):
- hsa-mir-1302-10
- hsa-mir-23b
- hsa-mir-24-1
- hsa-mir-27b
- hsa-mir-339
- hsa-mir-4784
- hsa-mir-564
- hsa-mir-6081
- hsa-mir-671
- hsa-mir-6859-2

Level 2: binding at a promoter supported by high-throughput data (36):
- hsa-let-7i
- hsa-mir-1236
- hsa-mir-1322
- hsa-mir-2278
- hsa-mir-3140
- hsa-mir-3146
- hsa-mir-3157
- hsa-mir-3192
- hsa-mir-3677
- hsa-mir-4453
- hsa-mir-4512
- hsa-mir-4657
- hsa-mir-4720
- hsa-mir-4723
- hsa-mir-4727
- hsa-mir-4730
- hsa-mir-4782
- hsa-mir-4786
- hsa-mir-5089
- hsa-mir-5091
- hsa-mir-544b
- hsa-mir-588
- hsa-mir-589
- hsa-mir-6070
- hsa-mir-6514
- hsa-mir-6816
- hsa-mir-6850
- hsa-mir-6859-3
- hsa-mir-7109
- hsa-mir-7161
- hsa-mir-761
- hsa-mir-7851
- hsa-mir-7974
- hsa-mir-877
- hsa-mir-940
- hsa-mir-943
